Organism: Mus musculus
Source: Mouse Genome Informatics, Mammalian Phenotype annotations of single-gene genotypes

Genes whose perturbation gives this phenotype (16):
- Gatm (glycine amidinotransferase (L-arginine:glycine amidinotransferase)): Gatm<em1Btlr>/Gatm<em1Btlr> PMID:28137860; Gatm<m1Btlr>/Gatm<m1Btlr> PMID:28137860
- Lepr (leptin receptor): Lepr<tm1.1Rll>/Lepr<tm1.1Rll> PMID:21393862; Lepr<tm1.1Rll>/Lepr<+> PMID:21393862
- Lncucc1: Lncucc1<em1Bwu>/Lncucc1<em1Bwu> PMID:33055157
- Mad2l2 (MAD2 mitotic arrest deficient-like 2): Mad2l2<repro22>/Mad2l2<repro22> PMID:24356953
- Muc13 (mucin 13, epithelial transmembrane): Muc13<tm1.1Mamg>/Muc13<tm1.1Mamg> PMID:21636645
- Muc2 (mucin 2): Muc2<wnn>/Muc2<wnn> PMID:18318598; Muc2<eey>/Muc2<eey> PMID:18318598
- Ndst4 (N-deacetylase/N-sulfotransferase (heparin glucosaminyl) 4): Ndst4<tm1.1Ntuy>/Ndst4<tm1.1Ntuy> PMID:27793051
- Nrip1 (nuclear receptor interacting protein 1): Nrip1<tm1Mpk>/Nrip1<tm1Mpk> PMID:24667635
- Pls1 (plastin 1 (I-isoform)): Pls1<tm1Fri>/Pls1<tm1Fri> PMID:19321664
- Prap1 (proline-rich acidic protein 1): Prap1<tm1Lex>/Prap1<tm1Lex> PMID:32629119
- Rasa1 (RAS p21 protein activator 1): Rasa1<tm1Wid>/Rasa1<tm1Wid> PMID:22949508
- Rnf186 (ring finger protein 186): Rnf186<tm1Ktak>/Rnf186<tm1Ktak> PMID:27381925; Rnf186<em1Ktak>/Rnf186<em1Ktak> PMID:27381925
- Terc (telomerase RNA component): Terc<tm1Rdp>/Terc<tm1Rdp> PMID:17785530
- Tmem258 (transmembrane protein 258): Tmem258<tm1.1(KOMP)Vlcg>/Tmem258<+> PMID:27974209
- Tnfaip8 (tumor necrosis factor, alpha-induced protein 8): Tnfaip8<Gt(IST13629C1)Tigm>/Tnfaip8<Gt(IST13629C1)Tigm> PMID:25948814
- Trp53 (transformation related protein 53): Trp53<tm1Brd>/Trp53<tm8Xu> PMID:20818388

Phenotype: increased enterocyte apoptosis
increase in the timing or the number of enterocytes undergoing programmed cell death
Identifier: MP:0008885
Synonyms: increased intestinal cell apoptosis; increased intestinal epithelial cell apoptosis
Parent terms: is a increased apoptosis; is a abnormal enterocyte apoptosis
